microtubule-severing ATPase activity (GO:0008568)
Caenorhabditis elegans, WormEnrichr library GO Molecular Function GeneRIF Predicted zscore

Set type: genes predicted for the term from their co-expression with genes already linked to it

Genes (200):
act-2, age-1, air-1, aka-1, apx-1, bath-41, brf-1, C04B4.2, C05C10.5, C27D9.1, C42C1.8, C50B6.3, C50E3.5, C50F2.2, cbd-1, cdc-25.1, cec-10, ced-2, ced-3, ced-9, cfp-1, cmt-1, cpb-3, cpg-1, cpna-3,
crml-1, cyb-2.1, cyb-2.2, D2030.8, daf-18, dcap-2, dnj-5, dut-1, egg-3, ehbp-1, ekl-5, era-1, ergo-1, evl-18, F02E8.4, F07H5.10, F14D7.2, F14H3.4, F14H3.5, F23D12.2, F26A1.1, F26G1.1, F26G5.1, F31B9.3, F32D1.7,
F41G3.6, F46B6.5, F48A11.4, F52B5.2, F54D10.5, F55A12.5, F59E12.9, fbxa-170, fem-2, fem-3, gex-5, gla-3, gld-3, gldi-3, gln-6, glp-1, gls-1, gon-14, gon-4, gras-1, gsox-1, H04D03.2, haps-1, hop-1, hpo-40,
hsr-9, hxk-1, ifet-1, ima-1, ima-2, jhdm-1, jmjd-2, K09E3.7, kin-18, kin-4, lag-1, lat-1, lex-1, maco-1, marc-3, mask-1, meg-1, meg-2, meg-3, meg-4, memi-3, mes-1, mes-4, mex-1, mex-5,
mex-6, mig-32, mig-5, mina-1, mip-2, mre-11, mrg-1, nasp-2, nemp-1, nish-1, nmy-2, noca-1, npp-14, npp-7, nprl-3, nse-1, num-1, nyn-2, oma-1, oma-2, ooc-3, oops-1, pal-1, par-3, pgap-1,
pgm-3, picc-1, pie-1, pigv-1, plin-1, plk-1, pos-1, pph-4.2, prom-1, ptc-1, puf-5, puf-6, puf-7, pup-2, R04D3.3, R05H10.3, ran-1, rcor-1, rde-3, rfc-3, rga-3, rict-1, rnp-1, rnp-8, rpn-7,
samp-1, sel-5, sin-3, snpc-1.2, spat-1, spn-4, sqv-5, suds-3, sumv-1, sun-1, sup-17, supr-1, T09B9.1, T11G6.5, T12G3.6, T13F2.6, T20F5.6, T24D1.2, tag-266, tbc-2, tbp-1, tbx-36, tdc-1, tim-1, trcs-1,
trcs-2, tres-1, tsp-12, ufd-3, ulp-1, unc-71, usip-1, usp-46, usp28, W03C9.2, W06B4.1, wago-1, wdr-20, wdr-4, wdr-5.3, wee-1.3, xpo-2, Y14H12B.2, Y42H9B.3, Y50D4C.6, ZC53.1, zif-1, ZK524.4, ztf-8, zyg-11
